Organism: Homo sapiens
Source: ChEA3 tissue library, liver
Content: genes co-expressed with the factor in samples of this tissue

Co-expressed genes (300):
RHOG, PPM1M, AIP, LENG1, TRBJ2-5, UBXN1, TYROBP, STX4, FLT3LG, CD72, IRF5, TFEB, CD19, PSME1, GRK2, LAIR1, RIPK3, CXorf65, DEF6, RP11-62H7.2, CYCSP46, DPEP2, ARRDC5, PIH1D1, SH2D2A,
TRBV10-1, ASCL2, MRPS18CP4, OTUB1, CYTH4, TRBC2, ARHGAP27, TRGVA, TRBJ2-7, ZNF394, PROKR2, CCDC88B, RFXANK, VAMP8, YJU2, ZNF775, RP11-466C23.5, TNIP2, SIPA1, TFPT, B3GALT4, AGTRAP, NFKBIE, RHBDF2, PRDX5,
YPEL3, CD8A, TRPT1, TCIRG1, LIMD2, DYRK4, TRADD, MTMR14, TAP1, FABP4, RP11-463C14.1, SHKBP1, CCDC61, IL12RB1, CXCR3, ABI3, TWF2, BRMS1, OR52N4, JAK3, PSMB10, CORO1B, TNFRSF8, COPE, RP13-650G11.1,
MEI1, CD300LG, IL4I1, RPS26P3, NSMCE1, ZBTB49, ARPC5L, CORO7, LSP1, RPS15AP7, GUK1, PGLS, FGD3, PIM2, TRBV21-1, ARHGEF1, VAV1, MYO1G, EFHD2, AC006335.2, PPP1CA, TMC8, PIP4P1, TNFSF12-TNFSF13, RASSF1,
HLA-DMA, RASAL3, ISCA1P3, AC005042.3, RP11-68E19.1, VPS16, PPP1R35, RNF166, CCDC124, CD37, LILRB4, ESS2, RABGGTA, TBC1D10C, SNRPD2, RPS29P20, RP11-616M22.9, MAP4K1, PTPN6, DNAJB1P1, FAAP20, TRBJ2-2P, HCST, TRPM2, TRBV6-2,
SSBP4, TRBV9, SLC16A11, TMEM223, TRNAU1AP, SYTL1, ABHD17A, ST3GAL4, RGS19, STK10, SH2D3C, RP1-151B14.9, TNFRSF25, ISG20, ARHGAP45, VSIR, ZBP1, JOSD2, BORCS6, RP11-175B9.3, FAM166AP9, CHIT1, DBNDD2, PNKP, CAPN10,
SLC15A3, CYBA, THEMIS2, RBM34, ARHGAP30, SLA, CD2, FUZ, PPAN, ACAP1, RP11-307L3.2, DGKZ, IFFO1, ARHGAP4, RP11-1082I11.2, ZBTB17, AC002985.3, MRPL53, RAC2, MRPL17, RP11-762I7.5, PTPRCAP, TRAJ22, AHSA1, PLA2G2D,
DDX39A, HMGB1P22, AC005609.2, TRAPPC2P3, TRAPPC2P4, GU182343.7, PCP4, RP11-710M11.1, XRCC6P3, TINF2, RP11-13L2.1, PIK3R5, ORAI1, LAX1, KIF21B, TSSC4, RPL31P57, HCLS1, RHBDD2, MIIP, AUP1, LAPTM5, AC079354.6, NT5CP1, RP11-654F3.1,
FGR, AC083822.2, RPS26, CTLA4, THOC6, CCL11, PLAAT4, CD79B, PSMC1P5, TMC6, TMEM86A, VASP, PSTPIP1, S1PR4, GET3, NOC4L, KCNAB2, PARVG, TRBC1, C1QA, MYO1F, RAB4B, MAF1, GRK6, CHRDL1,
AC009133.23, CTB-63M22.1, CORO1A, TAPBP, TALDO1, MED15, CCDC12, ARPC4-TTLL3, WNT3A, RPLP2, AC097463.1, DIABLO, ZNF668, AC008074.1, CTB-133G6.1, EIF3G, RP11-163I18.2, COX7A2, RP11-413E6.2, TREM2, AC092601.1, APBA3, RP11-76E17.1, CCL18, UQCC3,
CARD9, CTU1, CHCHD6, SEPTIN1, C19orf53, PTK2B, KLRC4, TAF10, IGHV1-24, ATG7, MOB3A, PYCARD, DEDD2, IL2RG, ARPC4, PMF1-BGLAP, NOP10, P2RX4, C19orf47, AL049758.2, HSH2D, ZNF296, CHURC1-FNTB, ENKD1, MAP3K3,
GMIP, RNPEPL1, C11orf68, ZNF572, ZAP70, ACP5, LCN2, RPS6KA1, FLOT1, RNF25, C1QB, RP11-147B8.3, CTA-242H14.1, TCF7, CEACAMP3, ATP6V0C, IGKV1D-39, TNFRSF4, CCDC107, TAFAZZIN, RIN3, PDRG1, ARHGAP25, HCG4P11, JUND

Transcription factor: BATF (basic leucine zipper ATF-like transcription factor)
